Listeriosis
Homo sapiens, Enrichr library DisGeNET

Set type: genes associated with a disease
Resource: https://www.disgenet.org

Genes (22):
- IL6 (interleukin 6)
- CAT (catalase)
- XCR1 (X-C motif chemokine receptor 1)
- LGI1 (leucine rich glioma inactivated 1)
- DUOX2 (dual oxidase 2)
- TNIP3 (TNFAIP3 interacting protein 3)
- CASP1 (caspase 1)
- IL37 (interleukin 37)
- OCRL (OCRL inositol polyphosphate-5-phosphatase)
- CPQ (carboxypeptidase Q)
- BAHD1 (bromo adjacent homology domain containing 1)
- CASP12 (caspase 12 (gene/pseudogene))
- CCR5 (C-C motif chemokine receptor 5)
- GRN (granulin precursor)
- SUMF2 (sulfatase modifying factor 2)
- ISG15 (ISG15 ubiquitin like modifier)
- TNF (tumor necrosis factor)
- HSP90B1 (heat shock protein 90 beta family member 1)
- CARD8 (caspase recruitment domain family member 8)
- NOD2 (nucleotide binding oligomerization domain containing 2)
- CYLD (CYLD lysine 63 deubiquitinase)
- IL15 (interleukin 15)
